Organism: Homo sapiens
Source: miEAA, NPInter mature

microRNAs (3):
hsa-miR-1229-3p, hsa-miR-193b-3p, hsa-miR-324-3p

microRNA set: PSMC5
